Set: Clumsiness - motor delay
Species: Homo sapiens
Database: Enrichr library DisGeNET
Set type: genes associated with a disease
Resource: https://www.disgenet.org

Genes (20):
- ACKR3 (atypical chemokine receptor 3)
- ADGRG1 (adhesion G protein-coupled receptor G1)
- ADRA1A (adrenoceptor alpha 1A)
- ADRA2B (adrenoceptor alpha 2B)
- ATP1A3 (ATPase Na+/K+ transporting subunit alpha 3)
- BRS3 (bombesin receptor subtype 3)
- CXCR6 (C-X-C motif chemokine receptor 6)
- EDNRA (endothelin receptor type A)
- GCH1 (GTP cyclohydrolase 1)
- GPR42 (G protein-coupled receptor 42)
- IMMT (inner membrane mitochondrial protein)
- LETM1 (leucine zipper and EF-hand containing transmembrane protein 1)
- LPAR2 (lysophosphatidic acid receptor 2)
- NIF3L1 (NGG1 interacting factor 3 like 1)
- NKX2-1 (NK2 homeobox 1)
- POGZ (pogo transposable element derived with ZNF domain)
- RAI1 (retinoic acid induced 1)
- SCN9A (sodium voltage-gated channel alpha subunit 9)
- SSTR4 (somatostatin receptor 4)
- ZSWIM6 (zinc finger SWIM-type containing 6)
